GO term: pyrimidine nucleotide import into mitochondrion
Species: Homo sapiens
Database: Gene Ontology annotations
Description: The process in which a pyrimidine nucleotide is transported across the mitochondrial inner membrane, into the mitochondrial matrix.
Identifier: GO:1990519
Synonyms: mitochondrial pyrimidine nucleotide import
Parent terms: is a pyrimidine nucleotide transport; is a pyrimidine-containing compound transmembrane transport; is a nucleotide transmembrane transport
Aspect: biological process
Evidence codes: IBA biological aspect of ancestor; IDA direct assay; IEA electronic annotation; IMP mutant phenotype; ISS sequence or structural similarity

Genes annotated directly (2):
- SLC25A33 (solute carrier family 25 member 33): involved in, IMP PMID:17596519; IDA PMID:25320081; ISS; IBA; 1 more
- SLC25A36 (solute carrier family 25 member 36): involved in, IDA PMID:25320081; IBA
